Transcription factor: KLF4 (KLF transcription factor 4)
Species: Homo sapiens
Database: ChEA3 tissue library, breast
Content: genes co-expressed with the factor in samples of this tissue

Co-expressed genes (300):
LDB2, CLEC3B, KLF2, CA4, CD34, APOLD1, SLIT3, ZFP36, DPT, PLAC9, ECM2, CFD, TEK, CD36, MFAP4, SCARA5, SOCS3, CD300LG, BTNL9, KLF9, CLEC14A, GSN, CDH5, ANGPTL2, CCL14,
FOS, PTPRB, S1PR1, GPIHBP1, ADGRL4, HSPB2-C11orf52, EBF1, MEOX1, VEGFD, SEMA3G, ITIH5, EPAS1, GIMAP6, HSPA12B, GIMAP8, DUSP1, SCN4B, RP5-1052I5.2, SVEP1, HSPB6, LYVE1, KCTD12, SERPING1, AQP1, SLC25A25,
CD93, GDF10, DIPK2B, SASH1, KLF11, LPL, FILIP1L, RHOU, LHFPL6, MEOX2, ARHGEF15, EBF2, TCN2, ADAMTS5, EGR1, PDE2A, CXCL12, JUN, LMOD1, RAMP2, TBX15, ANK2, GPX3, CCL15-CCL14, PODN,
RGCC, IGSF10, PLPP1, PLPP3, FMO2, NPR1, CIDEC, DCN, RASIP1, KLF10, PI16, PALMD, ECSCR, FOLR2, AOC3, AQP7P1, VWF, ROBO4, GJA4, ANGPTL1, TMEM37, JAM2, SPARCL1, SERPINF1, COL6A6,
PDK4, CYYR1, MGLL, TNS1, CCDC3, SORBS1, TNXB, PDGFRL, TNN, THBS4, AMOTL2, DEPP1, PECAM1, PARM1, EMCN, ADGRA2, KDR, ADRA2A, FZD4, AL513122.2, CRHBP, GPD1, SNRK, CLDN5, AQP7,
PER2, OGN, OLFML1, RBP7, RNASE1, PALM, TGFBR3, PLVAP, SCN4A, FBLN5, TRIB1, HSPB7, FBLN2, ADAM33, LATS2, PCOLCE2, EGR2, ADCY4, ITGA7, LIMS2, FOSB, SPRY1, MMP23A, ZCCHC24, PCDH12,
PLSCR4, FXYD1, KANK3, ENPEP, RASL11A, CHRDL1, ENPP2, ACVRL1, COL15A1, AC255361.1, PDZRN3, KANK2, C1QTNF1, CNRIP1, RGL1, LEP, TXNIP, MMP19, TCF15, JCAD, CALHM2, CPXM2, CYGB, CEBPA, CCDC69,
DAAM2, CD302, EBF3, C1R, GIMAP1-GIMAP5, RASD1, FOSL2, TPPP3, ACVR1C, C11orf96, SYNPO, CCN5, THBD, PNMA8B, ADH1B, FLT1, IGF1, TIE1, TRARG1, ZFP36L2, PDGFD, LILRB5, CCDC85A, PPARG, RNASE4,
F8, P2RY14, ADIPOQ, CBX7, EDNRB, TNS2, MYADM, TEF, KLF6, LTBP4, NOTCH4, AGPAT2, RAI2, MCL1, MRAP, ALDH1A2, ZNF423, OSR2, ISM1, FAM162B, ENG, DDR2, ATF3, GNG2, EGFLAM,
ACACB, DLL4, DOCK6, EPB41L2, RCAN2, CCDC80, PEAR1, RBP4, HEPN1, PKDCC, CSRNP1, CD248, KIF26A, ATOH8, PPP1R1A, DLC1, ACKR1, RDH5, PLIN1, PER1, SH3D19, LRP1, IGF2, GPR146, DEFB132,
SH2D3C, PLN, NFIL3, SPTBN1, EHD2, TIMP3, CHL1, RHOJ, ZBTB4, ARHGAP31, JUNB, CBLN1, EGFL7, DCHS1, KCNJ8, KCNIP2, DOC2B, RECK, ABCA10, MOCS1, EGR3, CRY2, LIPE, PDGFRB, FOXO3,
GPAM, GYPC, PPP1R12B, TACR1, SMOC2, PRELP, TMEM204, C1QTNF7, APOL3, PNRC1, COL14A1, FHL1, C2CD4B, CSF1R, LIFR, HLF, PLEKHO2, LAMA2, MAFB, A2M, PFKFB3, AVPR1A, C14orf180, ALDH2, LMCD1
